# platelet-type bleeding disorder 11

Organism: Homo sapiens
Source: Alliance of Genome Resources disease annotations
Evidence codes: IAGP association of genotype and phenotype

A blood platelet disease characterized by autosomal recessive inheritance of mild to moderate bleeding and defective platelet activation and aggregation in response to collagen that has material basis in compound heterozygous mutation in the GP6 gene on chromosome 19q13.

Associated genes (1):
- GP6 (glycoprotein VI platelet): implicated, IAGP; IAGP PMID:23815599

Identifier: DOID:0111057
Synonyms: BDPLT11; GLYCOPROTEIN VI DEFICIENCY; GP6-related condition; GP VI deficiency
Parent terms: is a autosomal recessive disease; is a blood platelet disease; is a Inherited Blood Coagulation Disease; is a Hemorrhage
